Organism: Homo sapiens
Source: Enrichr library Jensen TISSUES
Set type: genes or proteins expressed in a tissue or cell type
Resource: http://tissues.jensenlab.org/

Genes (11):
MIR518B, PGF, CSH2, CSH1, CTBS, MMP2, HLA-G, HSA-MIR-524-3P, HSA-MIR-452-5P, HSA-MIR-517A-3P, MMP9

Gene set: Trophoblast_cell_line
